Organism: Homo sapiens
Source: miEAA, miRTarBase mature

microRNAs (1):
hsa-miR-124-3p

microRNA set: THPO
